# ZNF490 (zinc finger protein 490)

Organism: Homo sapiens
Source: ChEA3 tissue library, all tissues
Content: genes co-expressed with the factor in samples of this tissue

Co-expressed genes (300):
TSGA13, RAD1P1, ZNF19, CRPPA, PHB1P15, LIAS, ENTPD4, RP11-229P13.2, GABPB2, GLYATL1B, KLF2P1, C2orf92, CA5A, HCAR1, ZNF665, SLC51A, HMGB1P39, TCF23, PSMC1P7, AP4S1, ZNF713, FAM221A, ZBTB25, MLH3, ZNF556,
OPRD1, CD82, CTC-512J14.5, CRX, RP11-231P20.6, AP006285.1, AP006285.2, AC110926.4, ZBTB8B, TMEM213, HSFY3P, ZBTB8A, ZNF793, RP5-1000K24.2, SIM1, OPHN1, ANKRD20A18P, ZNF383, OLA1P3, TSLIG3C, SLC25A16, C5AR2, ART4, CABP4, MCF2L2,
FOXA2, ATP1A4, YEATS2, RP11-307A17.2, CTD-2521M24.4, MPV17L, MORN3, RNF214, S1PR2, TRIM73, ZNF891, CATSPERG, C2orf81, YWHAQP5, PKD1L2, CDKL5, CMB9-22P13.1, TBXA2R, RPS6KA5, C15orf40, SLC35E3, USHBP1, NUGGC, MTFMT, AC016712.1,
C4orf36, GTF2IRD2, RP11-340I6.6, ZNF785, MTND4P30, ZNF382, HERC2P5, AC012454.4, DAND5, XKR9, PDE4C, RP11-288H12.3, PPP5D1P, OR7D2, RP11-286N22.8, PDE6A, LOC102724594, ZNF674, ORAI2, AC156455.2, CYP27C1, PLEKHM1P1, HERC2P8, SAG, HAP1,
AL354828.2, LRMDA, ZNF70, OR52T1P, GEMIN6, ADGRD2, ZNF774, RP11-617J18.1, PGBD4, MAPKAPK5, ZNF445, WFDC8, RP11-515E23.1, WHAMMP3, SLC9A4, NPFFR1, SLC26A8, BCAS4, ORC4, CMC2, TMEM105, ZNF587, SLC60A2, IZUMO2, RPLP0P2,
OLA1P2, NCMAP, RP11-586D19.1, C12orf60, ZNF320, ACBD7, ASB18, MROH8, RP11-570L14.1, FAM227A, PEX26, TMEM266, CEACAM22P, SLC36A2, CINP, PCDHA4, PCDHA9, METTL2B, CFAP97D1, IFT22, TOGARAM2, ZNF675, FBXO48, ASPA, F2RL3,
AGO3, PLA2G2C, DOCK8-AS1, ZNF506, LHFPL5, KCNG4, DTWD1, ZNF716, SPC25, TLCD2, CLN3, P2RX5-TAX1BP3, VWA5B1, AAMDC, ZNF726, SREK1IP1, DMC1, CNKSR3, ZKSCAN3, GOSR1, PSPN, PCDHB1, RP11-15G8.1, HINFP, TMEM192,
CSPG4P12, MANSC1, DNAJC18, RP11-153I24.5, TOR1AIP2, RP11-252A24.2, SPRYD4, BCL2L15, RP11-566K19.12, RDH13, LLPH, TSPAN10, ZNF99, AFG2A, MYCBPAP, RP11-390M11.1, SPINK9, RP11-809N15.3, FBXO27, CTC-281F24.3, HNRNPA1P54, ZNF557, TRAPPC2, RP11-331G2.6, ZNF26,
SLC28A2, MRPS17P1, ZNF527, NMNAT1, CCDC122, L2HGDH, CRYBB2P1, EFCAB11, ZNF843, TRIM72, MGC2752, ABHD18, ASB3, ZNF8, BNIP3P37, TCEANC2, POLN, ZNF347, C1orf167, PDZD7, CYB5R5, PDCD6IPP2, MPLKIP, METTL6, FTLP10,
SPIRE2, RP11-624J6.2, TMC2, PLA2G12A, RP11-77H9.1, MAP3K15, AC073065.3, LINC02210, DMBT1L1, AL353898.1, RP11-44F14.1, RP11-680E19.1, ZNF283, HRH4, MKRN9P, RP11-382D8.5, XPNPEP3, CNR2, CHRNA7, LRRC57, WNT9B, RP11-2I17.1, KIF3A, ZNF620, PLIN5,
TTC7B, FADS6, SH2D3A, PRSS27, FAAP24, RILPL1, ZNF835, CCDC30, ZNF570, RP11-551L14.4, STRC, C6orf141, HLA-DQB2, PTGES3L, BNIP3P28, PDE6B, ZNF788P, CTD-2547L16.3, CYP3A43, RP1-34L19.1, ACKR2, SPATA6L, CCNB3P1, RAD51D, KLHL33,
CHST12, LYRM7, OPA3, EBPL, CCDC27, AACS, FOXL2NB, TAF8, ZNF273, PCDHGA8, RP11-52B19.10, AL360294.1, CYSLTR1, CHAF1B, AP005901.1, KB-1980E6.2, FFAR4, KCTD19, CHST6, RPL14P3, RP1L1, WDPCP, ZNF431, USP8, C17orf75
